# Cellular roles of Anthrax toxin

Organism: Rattus norvegicus
Source: NCI-Nature Pathway Interaction Database, Enrichment Map gene sets
Note: members projected from human orthologs

Genes (15):
Vcam1, Casp1, Map2k3, Mapk1, Il18, Map2k4, Mapk3, Map2k2, Map2k6, Antxr1, Pgr, Il1b, Tnf, Map2k1, Map2k7
